G protein-coupled receptor dimeric complex
Rattus norvegicus, Gene Ontology annotations

A protein complex that contains two G protein-coupled receptors.

Identifier: GO:0038037
Synonyms: G-protein coupled receptor dimer; G-protein coupled receptor dimeric complex; GPCR dimer
Parent terms: is a G protein-coupled receptor complex
Child terms with annotated genes: G protein-coupled receptor homodimeric complex (3); G protein-coupled receptor heterodimeric complex (5); G protein-coupled GABA receptor complex (2); adrenomedullin receptor complex (3)
Aspect: cellular component
Evidence codes: IEA electronic annotation; ISO sequence orthology

Genes annotated directly (5):
- Lrrc15 (leucine rich repeat containing 15): part of, ISO
- Tas1r3 (taste 1 receptor member 3): part of, IEA; ISO
- Grm1 (glutamate metabotropic receptor 1): part of, ISO
- Gabbr1 (gamma-aminobutyric acid type B receptor subunit 1): part of, IEA; ISO
- Tas1r2 (taste 1 receptor member 2): part of, IEA; ISO

Further genes annotated to more specific terms (7):
Sstr1, Calcrl, Gpr156, Gabbr2, Ramp3, Sstr2, Ramp2
